# TG(16:0/20:4(8Z,11Z,14Z,17Z)/18:3(9Z,12Z,15Z))

Organism: Homo sapiens
Source: Harmonizome dataset HMDB Metabolites of Enzymes
Set type: metabolite
Association: protein-metabolite associations by manual literature curation
Measurement: association by literature curation

Genes (34):
LPL APOA1 APOC3 PNPLA4 CPT1A LIPE MGLL LIPC PNLIPRP2 APOA4 MOGAT3 APOB LIPF DGAT2 PLB1 MTTP CD36 SLC27A1 LIPA MOGAT2 CPT2 CETP DGAT1 P4HB PNPLA3
APOA5 LIPG CEL PNLIP APOE CPT1B MOGAT1 CES1 PNLIPRP1

Link: http://www.hmdb.ca/metabolites/HMDB44550
